Organism: Mus musculus
Source: Enrichr library MGI Mammalian Phenotype 2017
Set type: genes associated with a phenotype

Genes (12):
Adcy3 Ano2 Atp6v1b1 Cnga2 Fzd2 Gucy2d Ncam2 Omp Pde1c Slc24a4 TAAR4P Taar5

Set: MP:0001983 abnormal olfactory system physiology
